abnormality of the liver
Homo sapiens, Harmonizome dataset GWASdb SNP-Phenotype Associations

An abnormality of the liver. (Human Phenotype Ontology, HP_0001392)

Link: http://jjwanglab.org/gwasdb/gwasdb2/gwasdb2/go_trait/HP:0001392
Set type: phenotype
Association: gene-phenotype associations by manual GWAS curation
Measurement: genetic association by data aggregation from genome-wide association and other genetic association studies

Genes (736):
GGT1, HNF1A, HCP5, EXOC3L4, ZNF827, GPLD1, TSBP1, JMJD1C, RORA, MICAL3, FUT2, HLA-DQB1, HLA-DPB1, GCKR, HLA-DPA1, MYO1B, SLC2A2, ITGA1, DLG5, ABHD12, ATP8B1, CD276, EFHD1, ST3GAL4, ABCB11,
MLXIPL, MLIP, FADS2, CEPT1, ST6GAL1, PNPLA3, PPARG, HLA-DQB2, LMX1A, ACKR1, ALG10B, MCTP2, ETNK2, ALDH1A3, IL23R, KCNJ3, MCTP1, SPAG16, LAMA4, UBASH3A, PCBD2, RAP1GAP2, HID1, HDAC4, ITPA,
SLC60A1, LOC100506944, CD9, PVT1, CACNA1H, DNTTIP1, TPD52L1, SLC39A11, ADARB2, NEB, FBXO39, CASC15, STAB1, SLIT2, WFDC3, MAGI2, SYNE3, DMRT1, CALD1, HPR, EHMT2, TCF19, HBB, SH2B3, SAMM50,
KIF1B, LOC157273, C2, MICA, LUC7L, ABO, SLC22A12, NRXN2, IFNL3, CCHCR1, CCND3, HLA-B, HLA-DQA2, ADAMTS13, DEPDC5, STAT4, TMPRSS6, UGT1A10, PSORS1C1, DDRGK1, PARVB, NTM, GP1BA, SLC2A9, TAP2,
DDR1, NCAN, MIR3135B, THPO, G6PD, SFTA2, TP63, UBE2L3, CELF2, SLC44A4, NAB1, LRP1B, SLC14A2, IL12RB2, ALDH2, IL10, COL4A1, DPP4, BTNL2, GPM6A, BRAP, SEMA5A, LINC01549, RYR2, LY6G5B,
TNPO3, MST1, GRIK1, OR51F1, BAG6, GRIN2A, PRRC2A, NELFE, HFE, NOTCH4, GPANK1, HLA-DRA, SDK1, ANKRD44, PLCB1, LY6G6F, GTF2H4, DCLK1, ABCG8, LIPC, LY6G6C, HS6ST3, HCG18, AGPAT1, TANC1,
RCL1, PSMD3, TNFSF15, GALNT13, COL13A1, DLGAP1, ROBO1, OR51B5, SKIC2, TFCP2L1, PRKN, MTHFD1L, ABCG2, RNF5, UST, SPIB, JARID2, COL19A1, FDFT1, ALPL, CHST11, CRACR2A, ACER2, EHBP1L1, DCC,
RPL3, CLEC16A, PRKCE, MARCHF8, SLC38A8, FARP1, TLCD4-RWDD3, TMEM163, CDH13, ZHX2, LCP1, SLC9A9, LOC643339, PLXNA4, ST8SIA1, TNXB, RAD51B, MOG, YIPF1, TNFSF8, TIMMDC1, GABRG3, MSRA, MACROD2, SEL1L3,
CACNA2D1, ERAP1, GRID1, SLC46A3, ABTB2, C6orf15, KIRREL3, EFCAB11, PRKAG2, DACH1, LOC643542, ATP2B4, C12orf43, RPS6KA4, ARHGAP31, MYPN, CNTN4, TMEM39A, POLR1HASP, TNFRSF13B, IL7R, ARL15, RBFOX1, RBMS3, THRB,
CA10, WDR70, LOC100506272, TIMM23, PCBP3, KLRC4, MERTK, NTRK2, KCNJ4, PTPRT, HLA-DPB2, OPCML, DOCK7, GPR35, IKZF3, TNFRSF1A, DENND1B, ASTN2, HBA1, DENND4A, TMEM79, SHROOM3, HLA-C, PSORS1C2, GALNTL6,
ASIC2, L3MBTL4, NALF1, MYO10, SCN5A, CAND1, SYN3, ZSCAN16, ATXN10, SASH1, MIER2, USP13, LAMC1, PRG2, CCDC28A, LOC729950, FFAR4, RCSD1, SHISA6, RHOBTB1, TMEM132D, ASZ1, KAZN, ANKRD40CL, AJAP1,
CSMD1, THSD7A, CRYL1, ZNF212, C4orf50, CCR6, SLC45A1, USP48, PDE4D, DSCAM, LOC100132891, TRIOBP, POLR2B, ZNF282, CGNL1, PDGFC, SCAPER, LINC00511, SYVN1, DIAPH3, PRKCB, PFKFB3, DRC1, FAN1, PIEZO2,
EFNA1, KLRC1, ROR2, ESR1, NUSAP1, CER1, EGFR, SH2D3C, BANF2, TTPAL, SLC7A8, CNGB1, ELOVL6, RBFOX3, ADAMTSL4, MCF2L, PALLD, NELL1, FLRT3, IGF1R, TCTN2, ARHGAP42, NCLN, DZANK1, RAB31,
SBF2, WHR1, RNF7, CD48, RPS6KA2, EPHA5, ARID5B, LAMC2, TJP2, MAP3K7, MYO5C, C7orf33, TIAM1, TMEM132B, ANKS1B, FLJ45831, HOPX, BCAT1, ZSCAN23, FRMD6, INPP4B, NALCN, ANK2, MKLN1, MIR31HG,
KCNJ6, PRKDC, GALNT14, KCNQ1, PIK3R5, ENPEP, THTPA, LINC00536, ELAVL2, LOC100506207, LRRC2, CFTR, FUT8, TPRG1, SEMA5B, TLCD4, NRG1, EYS, MYOM3, COL4A3, NCAM1, SLC15A2, IQGAP1, GNA14, PRDM16,
HLA-F-AS1, AK8, CDH4, STK26, WWTR1, WDR72, CDK6, PLCL2, TECRL, ERC1, MED1, HSD17B8, TASOR, TERT, RPS11, TCF4, XPO7, MICB, PRICKLE1, LRP2, ADH7, COL17A1, ELMO1, PLD5, TYMP,
FRMD4A, CCDC162P, GPSM3, ITPR3, TNC, STX12, CC2D2A, ATXN7L1, HLA-DQA1, GLT8D2, PTPRG, CDK12, BAZ2B, RING1, TFR2, CETP, FRMD7, RPS6KA1, GUSBP11, ST6GALNAC3, MTMR6, MUCL3, FBXL20, SLC17A8, BAZ1B,
PAX3, HMCN1, CNTN5, HPCAL1, GLI3, MMP26, MANBA, ITGA4, RYR3, ERG, LOC729296, DDX39B, SH2D4B, YDJC, LY86-AS1, POMGNT2, GALP, IL2RA, GAS7, GOT1, SGCZ, EFCAB14, ZNF804A, NCAPH2, HDAC7,
CCDC88B, SCTR, MMP25, EPO, APP, PTPRU, LTA, LBH, TMEM117, KCNB1, SLC22A3, ADAMTS9, ACOT9, VPS26B, LRRC69, RNF175, MAMDC2, TRIM26, ITPK1, NFKBIL1, BSPRY, CCDC102B, HECTD4, HNRNPK, SNX29,
THSD7B, RGS5, EFHC2, CHD6, FOXP1, CLASP2, EXOC1, ZC3H12D, ATP2C2, LMF1, TMEM108, ATP6V1G2, VARS2, MACIR, MAPT, ATP6V1G2-DDX39B, DDC, CCDC180, NR1I2, CUBN, DNASE2B, AK9, KIAA0825, COLEC12, OR51E2,
PBX2, LACC1, HLA-F, ARNT2, HSF2, DMD, CWH43, KLF5, DDX21, MYO15A, TNFSF13B, FAM234A, ADAMTS17, PDIA5, MAST2, ARHGAP15, DIS3L2, SLC24A3, BACH2, PLEKHG1, HS3ST3A1, SEMA6A, POU5F1, DROSHA, KLRK1,
KANK1, VWC2L, CD163L1, CNNM1, HCG27, PLEKHA6, FBXL2, MUC22, RHBDL3, TENM4, FAM53B, DOCK4, IKZF2, NUP205, FHIT, STAM, UBP1, NSMCE2, PYGL, ABCA1, MCF2L2, ST6GAL2, GRIP1, NLRP5, CIAPIN1,
ZC3H13, PSD3, ATP10B, SUGCT, GLIS3, SYNJ2BP, SLC1A3, WDFY4, FMN1, HIRA, MAML2, STON2, LGALS13, WWOX, TAB2, PC, ADD3, SLC19A3, MTMR10, MEIS1, PPP1R10, MDC1, HNMT, CLTCL1, APOC1,
POLR2C, STAC, TSHZ2, STK35, CPA6, IL1R2, BIN2, TDRD5, NR3C2, HNRNPUL1, MECOM, FHAD1, ACVR1, ACAD9, CCDC42, SKIL, LOC100505938, PODXL, OR13D1, ADCY10, DNAAF9, GIGYF1, SCML4, PRKCA, LOC100287329,
MAN2B2, ITPR1, LINC01621, LRRTM4, LOC648987, GALNTL5, MACF1, ACSBG1, FXYD5, CNTNAP2, CCDC38, ZNF329, SESTD1, LPIN2, FYCO1, MAPRE3, HIVEP3, FXR1, ZNF697, HERC6, ILDR1, CIITA, LOC400927, CDHR3, LINC01587,
GFOD1, OTOA, SLCO3A1, CDSN, MTCL1, DPYSL5, PLCG2, CNTN6, CACNB2, PEPD, C2orf66, PGAP1, TPM4, CFAP144, REV3L, CPVL, PHACTR3, ZAN, DEPTOR, TTL, TNFRSF11B, GCOM1, UNC93B1, MTUS2, PDE1A,
ZPR1, LMAN1, PLCL1, RMND5B, SSBP3, GLDC, JAZF1, IRF2, LY9, TUFT1, DLEU7, MAK16, CNTFR, MAB21L4, CTNND2, CORO2A, TSC1, PEX14, KDM4C, TMTC1, KLHL29, CALCRL, LRFN2, ITGA5, CLMP,
NDUFC2-KCTD14, AGBL4, HIBADH, LPP, PKHD1L1, LYZL2, GPC6, CBLB, ONECUT1, MPP4, DRC3, ARHGAP12, ATG10, ULK4, GLI2, KDSR, EFNA5, MORC1, TTBK1, EPHB2, CEP85, ZNF841, CES1P2, SLCO1B7, GALNT18,
HDAC9, CTSF, SYT9, IL4R, EIF4E3, ANKS1A, MYB, SDCCAG8, ACE, B3GAT1-DT, LMX1B, TSHR, LIPK, UBAC2, ELL, RNF150, E2F3, SLC17A3, LRRC4C, CRTAC1, DLGAP2, ABCC8, TFRC, PPFIA2, PLPPR1,
SPTA1, TGFBR1, DSCAML1, UBASH3B, FBXL13, HIP1, FGF14, PTPN13, CSMD2, ADAM17, LANCL2
